Gene set: keratinocyte differentiation
Species: Homo sapiens
Database: Harmonizome dataset GO Biological Process Annotations 2023
Description: The process in which a relatively unspecialized cell acquires specialized features of a keratinocyte. (Gene Ontology, GO_0030216)
Link: http://amigo.geneontology.org/amigo/term/GO_0030216
Set type: biological process
Association: gene-biological process associations from curated gene annotations
Measurement: association by literature curation

Genes (43):
KRT10, WNT5A, FGFR1, MED1, CLIC4, SPRR1B, LORICRIN, TXNIP, SPRR3, EXPH5, ANXA1, AKR1C3, CASP3, SPRR2G, SPRR1A, ST14, SCEL, SPRR2B, BCR, IVL, TGM3, UGCG, TGM1, PIP5K1A, EVPL,
ADAM9, OPN3, JAG1, SPRR2F, PPP3CA, WNT16, CSTA, ACER1, POU2F3, CERS3, CDSN, ASAH1, EREG, KRT16, CFLAR, S100A7, EPHA2, DSP
